Organism: Homo sapiens
Source: SMPDB, Enrichment Map gene sets

Genes (38):
ADCY2, ADORA2B, AKT1, ARHGEF7, ATF2, BAD, BRAF, CDC42, CHUK, CREB1, ELK1, GNAS, GNB1, GNGT1, HRAS, IKBKB, JUN, MAP2K2, MAP2K6, MAP2K7, MAP3K1, MAP3K4, MAPK1, MAPK11, MAPK8,
NFKB1, NFKB2, NFKBIA, PAK1, PARD6A, PDPK1, PIK3CA, PRKACB, PRKCZ, RAP1A, RAPGEF2, RAPGEF3, RPS6KA1

Pathway: Intracellular Signalling Through Adenosine Receptor A2b and Adenosine
Identifier: SMP0000321
